# il4

Organism: Homo sapiens
Source: Harmonizome dataset GeneRIF Biological Term Annotations
Set type: biological term
Association: gene-biological term associations from literature-supported statements describing functions of genes
Measurement: association by literature curation

Interacting selectively and non-covalently with the interleukin-4 receptor. (Gene Ontology, GO_0005136)

Genes (231):
ACE, ADAM33, ADIPOQ, ADORA2A, ADORA2B, ADRB2, AKT1, ALOX15, ALOX15B, APP, AR, ARVCF, BDKRB1, BDKRB2, BIRC5, BRINP3, BTLA, C1GALT1, C3, CALCA, CARD11, CASP3, CCL11, CCL13, CCL17,
CCL18, CCL2, CCL26, CCL5, CCN2, CCR4, CCR5, CD14, CD180, CD1A, CD1D, CD200, CD209, CD4, CD40, CD40LG, CD83, CD86, CIITA, CLDN2, CLEC11A, CLECL1, CLIP1, CR2, CREB1,
CRP, CRY1, CSF2, CSF3, CTLA4, CX3CL1, CXCL10, CXCL12, CXCL8, CXCR5, CYP1A1, CYP2E1, CYSLTR2, DEFA5, DEFB4A, DICER1, DNASE1, DUOXA2, EGF, EGFR, EGR1, ELN, FCAR, FCER1A, FCER2,
FCGR2B, FLG, FOSL2, FOXP3, FUCA1, FUCA2, GATA3, GATA6, GCNT1, GCSAM, GIMAP1, GIMAP4, GPR35, HAVCR1, HDAC1, HIF1A, HLA-B, HLA-DQB1, HLA-G, HSD3B1, HSD3B2, ICAM1, ICOS, IDO1, IFNA1,
IFNA10, IFNA8, IFNG, IFNGR1, IFNL1, IFNL3, IGES, IL10, IL12B, IL12RB1, IL13, IL13RA1, IL13RA2, IL15, IL16, IL17A, IL18, IL19, IL1A, IL1B, IL1RN, IL2, IL21, IL22, IL25,
IL27, IL2RA, IL2RG, IL3, IL31, IL33, IL33R, IL3RA, IL4, IL4R, IL5, IL6, IL9, IRF1, IRF2, IRF4, IRF9, IRGM, IRS1, IRS2, ITGAX, JAK1, JAK2, JAK3, JUN,
KDM6A, KITLG, KLK3, KLK7, KLRK1, LCK, LEF1, LEP, LEPR, LGALS3, LIF, LILRA2, LILRB1, LILRB3, LTBP1, MAFB, MAP2K4, MAPK1, MAPK14, MAPK3, MAPK8, MMP1, MMP3, MMP9, MPIG6B,
MTHFR, MTOR, MUC1, MUC2, MUC5AC, NFATC1, NFATC2, NFKB1, NGF, PDGFB, PIGR, PIK3CG, POU2F1, PPARG, PRF1, PTAFR, PTGES, PTGS2, PTP4A3, PTPN1, REL, RELA, RHOA, RIGI, RIPK2,
RNASEL, RUNX3, S100A8, SELP, SEMG1, SERPING1, SFPQ, SLC22A3, SLC26A4, SOCS1, SOCS3, SPIC, ST6GALNAC2, STAT1, STAT2, STAT6, TAC1, TBX21, TGFB1, TLR2, TLR4, TNC, TNF, TNFRSF11B, TNFRSF4,
TNFSF4, TNFSF8, TSLP, VEGFA, XRCC6, ZFPM1
